Doxorubicin Hydrochloride
Homo sapiens, DSigDB

Evidence: approved drug, ChEMBL activity

Targets (31):
- RXRA (retinoid X receptor alpha): Potency 1995.3 nM
- APEX1 (apurinic/apyrimidinic endodeoxyribonuclease 1): Potency 7079.5 nM; Potency 12589.3 nM
- MAPT (microtubule associated protein tau): Potency 3162.3 nM; Potency 25118.9 nM
- POLB (DNA polymerase beta): Potency 8912.5 nM
- APAF1 (apoptotic peptidase activating factor 1): IC50 21200.0 nM
- S100A4 (S100 calcium binding protein A4): AC50 323.0 nM
- NR1H4 (nuclear receptor subfamily 1 group H member 4): Potency 2238.7 nM
- HSP90AB1 (heat shock protein 90 alpha family class B member 1): IC50 266.0 nM
- FANCD2 (FA complementation group D2)
- IDH1 (isocitrate dehydrogenase (NADP(+)) 1): Potency 9200.0 nM
- ESR1 (estrogen receptor 1): Potency 5011.9 nM; Potency 7943.3 nM
- STAT6 (signal transducer and activator of transcription 6): Potency 3981.1 nM
- MAPK1 (mitogen-activated protein kinase 1): Potency 28183.8 nM
- BRCA1 (BRCA1 DNA repair associated): Potency 10000.0 nM
- POLH (DNA polymerase eta): Potency 44668.4 nM
- TP53 (tumor protein p53): Potency 1584.9 nM
- SMAD3 (SMAD family member 3): Potency 3548.1 nM
- CYP3A4 (cytochrome P450 family 3 subfamily A member 4): Potency 12589.3 nM
- SNCA (synuclein alpha): Potency 4466.8 nM
- HSP90AA1 (heat shock protein 90 alpha family class A member 1): IC50 266.0 nM
- AR (androgen receptor): Potency 5011.9 nM
- BLM (BLM RecQ like helicase): Potency 40771.2 nM; Potency 28183.8 nM
- YWHAG (tyrosine 3-monooxygenase/tryptophan 5-monooxygenase activation protein gamma): IC50 781.25 nM
- EHMT2 (euchromatic histone lysine methyltransferase 2): Potency 22387.2 nM
- WRN (WRN RecQ like helicase): Potency 56234.1 nM
- RECQL (RecQ like helicase): Potency 31622.8 nM; Potency 36337.4 nM
- THRB (thyroid hormone receptor beta): Potency 15848.9 nM; Potency 22387.2 nM; Potency 100000.0 nM; Potency 39810.7 nM
- ATXN2 (ataxin 2): Potency 3981.1 nM
- PPARD (peroxisome proliferator activated receptor delta): Potency 1412.5 nM
- BAZ2B (bromodomain adjacent to zinc finger domain 2B): Potency 35481.3 nM
- PAX8 (paired box 8): AC50 5460.0 nM
